GO term: RNA-templated DNA biosynthetic process
Species: Macaca mulatta
Database: Gene Ontology annotations
Description: A DNA biosynthetic process that uses RNA as a template for RNA-dependent DNA polymerases (e.g. reverse transcriptase) that synthesize the new strand.
Identifier: GO:0006278
Synonyms: RNA-dependent DNA biosynthetic process
Parent terms: is a DNA biosynthetic process
Child terms with annotated genes: telomere maintenance via telomerase (19)
Aspect: biological process
Evidence codes: IEA electronic annotation

Genes annotated directly: involved in, IEA (27):
A0A5F8ACK1, A0A5F8AFW1, A0A5F8AGL5, A0A5F7ZKA1, TERT, A0A5F8A0F8, A0A5F8ARJ5, A0A5F7ZZ33, A0A5F8ALL2, A0A5F8ALF4, A0A5F7ZDG8, A0A5F7ZPG5, A0A5F7ZIA3, A0A5F7Z8Z3, POLQ, A0A5F8AR17, A0A5F8AGV2, A0A5F7ZX02, A0A5F8A7E5, A0A5F7ZBV9, A0A5F7ZA72, A0A5F7ZV64, TERF2, A0A5F7ZZ89, A0A5F7ZY91,
A0A5F8A103, A0A5F8A5A2

Further genes annotated to more specific terms (18):
A0A1D5QRA2, A0A5F7ZUD2, ACD, DKC1, GAR1, HMBOX1, HSP90AA1, HSP90AB1, NHP2, NOP10, POT1, PTGES3, RAD50, RPA1, TEP1, TERF1, WRAP53, XRCC5
